# limb morphogenesis

Organism: Homo sapiens
Source: Harmonizome dataset GO Biological Process Annotations 2025
Set type: biological process
Association: gene-biological process associations from curated gene annotations
Measurement: association by literature curation

The process in which the anatomical structures of a limb are generated and organized. A limb is a paired appendage of a tetrapod used for locomotion or grasping. (Gene Ontology, GO_0035108)

Genes (20):
- CIBAR1 (CBY1 interacting BAR domain containing 1)
- CYP26B1 (cytochrome P450 family 26 subfamily B member 1)
- FBXW4 (F-box and WD repeat domain containing 4)
- GLI3 (GLI family zinc finger 3)
- HOXA11 (homeobox A11)
- IQCE (IQ motif containing E)
- MBNL1 (muscleblind like splicing regulator 1)
- MEGF8 (multiple EGF like domains 8)
- MYH3 (myosin heavy chain 3)
- NIPBL (NIPBL cohesin loading factor)
- PCSK5 (proprotein convertase subtilisin/kexin type 5)
- PTCH1 (patched 1)
- SHH (sonic hedgehog signaling molecule)
- SKI (SKI proto-oncogene)
- TBX3 (T-box transcription factor 3)
- TBX4 (T-box transcription factor 4)
- TBX5 (T-box transcription factor 5)
- TFAP2B (transcription factor AP-2 beta)
- TGFB2 (transforming growth factor beta 2)
- ZNF141 (zinc finger protein 141)

Link: http://amigo.geneontology.org/amigo/term/GO:0035108
